Structure: enteric neuron
Species: Danio rerio
Database: Alliance of Genome Resources curated wild-type expression
Description: Neuron that is part of the enteric nervous system.
Identifier: ZFA:0005775
Parent terms: is a autonomic neuron; part of enteric nervous system
Aspect: zebrafish anatomy

Genes expressed here (16):
- ascl1a (achaete-scute family bHLH transcription factor 1a): (Hatching:Long-pec, RNA in situ) PMID:23352790; (Pharyngula:Prim-25, RNA in situ) PMID:23352790
- atp5po (ATP synthase peripheral stalk subunit OSCP): (Larval:Day 5, RNA-seq) PMID:38128843
- bmp5 (bone morphogenetic protein 5): (Larval:Day 4, immunohistochemistry) PMID:39297504
- crestin (crestin): (Larval:Protruding-mouth, RNA in situ) PMID:27418670
- dpysl3 (dihydropyrimidinase like 3): (Hatching:Pec-fin, RNA in situ) PMID:18565740
- elavl3 (ELAV like RNA binding protein 3): (Larval:Protruding-mouth, RNA in situ) PMID:17008447
- fgf13b (fibroblast growth factor 13b): (Hatching:Pec-fin, RNA in situ) PMID:18565740
- gfra1a (gdnf family receptor alpha 1a): (Larval:Day 4, RNA in situ) PMID:14660438
- hand2 (heart and neural crest derivatives expressed 2): (Larval:Protruding-mouth, RNA in situ) PMID:17008447; (Hatching:Long-pec, RNA in situ) PMID:17008447
- insm1b (INSM transcriptional repressor 1b): (Larval:Protruding-mouth, RNA in situ) PMID:32867764
- l1cama (L1 cell adhesion molecule, paralog a): (Hatching:Pec-fin, RNA in situ) PMID:18565740
- l1camb (L1 cell adhesion molecule, paralog b): (Hatching:Pec-fin, RNA in situ) PMID:18565740
- phox2a (paired like homeobox 2A): (Larval:Protruding-mouth, RNA in situ) PMID:17008447; (Hatching:Long-pec, RNA in situ) PMID:17008447
- phox2bb (paired like homeobox 2Bb): (Larval:Protruding-mouth, RNA in situ) PMID:17008447; (Hatching:Long-pec, RNA in situ) PMID:17008447
- ret (ret proto-oncogene receptor tyrosine kinase): (Hatching:Pec-fin, RNA in situ) PMID:18565740
- vipb (vasoactive intestinal peptide b): (Larval:Day 4, RNA in situ) PMID:32867764
